# B4galt5

Organism: Mus musculus
Source: miEAA, miRTarBase mature

microRNAs (2):
- mmu-miR-30e-5p
- mmu-miR-9-5p
